Organism: Homo sapiens
Source: Human Phenotype Ontology gene annotations

Genes with this phenotype in their diseases (39):
- ABCA12 (ATP binding cassette subfamily A member 12): Congenital ichthyosiform erythroderma (ORPHA:79394, frequent)
- ALOX12B (arachidonate 12-lipoxygenase, 12R type): Congenital ichthyosiform erythroderma (ORPHA:79394, frequent)
- ALOXE3 (arachidonate epidermal lipoxygenase 3): Congenital ichthyosiform erythroderma (ORPHA:79394, frequent)
- CERS3 (ceramide synthase 3): Congenital ichthyosiform erythroderma (ORPHA:79394, frequent)
- CLTCL1 (clathrin heavy chain like 1): Congenital insensitivity to pain with severe intellectual disability (ORPHA:453510, occasional)
- COL17A1 (collagen type XVII alpha 1 chain): epithelial recurrent erosion dystrophy (OMIM:122400)
- COL4A3 (collagen type IV alpha 3 chain): X-linked Alport syndrome (OMIM:301050)
- COL4A4 (collagen type IV alpha 4 chain): autosomal recessive Alport syndrome (OMIM:203780); X-linked Alport syndrome (OMIM:301050)
- COL4A5 (collagen type IV alpha 5 chain): X-linked Alport syndrome (OMIM:301050)
- COL7A1 (collagen type VII alpha 1 chain): Autosomal recessive generalized dystrophic epidermolysis bullosa, severe form (ORPHA:79408, occasional); Autosomal recessive generalized dystrophic epidermolysis bullosa, intermediate form (ORPHA:89842, occasional)
- DHRSX (dehydrogenase/reductase X-linked): congenital disorder of glycosylation, type 1DD (OMIM:301133, 1/1)
- ELP1 (elongator acetyltransferase complex subunit 1): Familial dysautonomia (ORPHA:1764, frequent)
- EPCAM (epithelial cell adhesion molecule): Congenital tufting enteropathy (ORPHA:92050, occasional)
- FERMT1 (FERM domain containing kindlin 1): Kindler syndrome (OMIM:173650)
- FGFR2 (fibroblast growth factor receptor 2): Apert syndrome (ORPHA:87, occasional)
- FOXC2 (forkhead box C2): Lymphedema-distichiasis syndrome (ORPHA:33001, very frequent)
- GJB2 (gap junction protein beta 2): KID syndrome (ORPHA:477, frequent)
- GJB6 (gap junction protein beta 6): KID syndrome (ORPHA:477, frequent)
- HLA-B (major histocompatibility complex, class I, B): Stevens-Johnson syndrome (ORPHA:36426, occasional)
- IKZF1 (IKAROS family zinc finger 1): Stevens-Johnson syndrome (ORPHA:36426, occasional)
- KIFBP (kinesin family binding protein): Goldberg-Shprintzen syndrome (OMIM:609460)
- LAMA3 (laminin subunit alpha 3): Laryngo-onycho-cutaneous syndrome (ORPHA:2407, frequent)
- MBTPS2 (membrane bound transcription factor peptidase, site 2): Ichthyosis follicularis-alopecia-photophobia syndrome (ORPHA:2273, frequent)
- MMP1 (matrix metallopeptidase 1): Autosomal recessive generalized dystrophic epidermolysis bullosa, severe form (ORPHA:79408, occasional)
- NIPAL4 (NIPA like domain containing 4): Congenital ichthyosiform erythroderma (ORPHA:79394, frequent)
- PAX6 (paired box 6): aniridia 1 (OMIM:106210, 1/1)
- PLCG2 (phospholipase C gamma 2): autoinflammation-PLCG2-associated antibody deficiency-immune dysregulation (OMIM:614878, 1/2)
- PNPLA1 (patatin like domain 1, omega-hydroxyceramide transacylase): Congenital ichthyosiform erythroderma (ORPHA:79394, frequent)
- PRDM5 (PR/SET domain 5): Brittle cornea syndrome (ORPHA:90354, occasional)
- SDR9C7 (short chain dehydrogenase/reductase family 9C member 7): Congenital ichthyosiform erythroderma (ORPHA:79394, frequent)
- SLC39A4 (solute carrier family 39 member 4): Acrodermatitis enteropathica (ORPHA:37, occasional)
- SPINT2 (serine peptidase inhibitor, Kunitz type 2): congenital secretory sodium diarrhea 3 (OMIM:270420, 9/22)
- SULT2B1 (sulfotransferase family 2B member 1): Congenital ichthyosiform erythroderma (ORPHA:79394, frequent)
- TGFBI (transforming growth factor beta induced): Reis-Bucklers corneal dystrophy (OMIM:608470, 2/2); Lattice Corneal Dystrophy, Type IIIA (OMIM:608471)
- TGM1 (transglutaminase 1): Congenital ichthyosiform erythroderma (ORPHA:79394, frequent)
- TP63 (tumor protein p63): EEC syndrome (ORPHA:1896, frequent)
- TWIST2 (twist family bHLH transcription factor 2): Ablepharon macrostomia syndrome (ORPHA:920, occasional)
- WT1 (WT1 transcription factor): aniridia 1 (OMIM:106210, 1/1)
- ZNF469 (zinc finger protein 469): Brittle cornea syndrome (ORPHA:90354, occasional)

Genes in whose patients this phenotype was looked for and not seen (1):
- DCN (decorin): congenital stromal corneal dystrophy (OMIM:610048, 0/11)

Further genes annotated to more specific terms (7):
- KRT3 (keratin 3)
- CTNS (cystinosin, lysosomal cystine transporter)
- MPV17 (mitochondrial inner membrane protein MPV17)
- FGF10 (fibroblast growth factor 10)
- NTRK1 (neurotrophic receptor tyrosine kinase 1)
- FGFR3 (fibroblast growth factor receptor 3)
- CHST6 (carbohydrate sulfotransferase 6)

Phenotype: Corneal erosion
An erosion or abrasion of the cornea's outermost layer of epithelial cells.
Identifier: HP:0200020
Synonyms: Damage to outer layer of the cornea of the eye
Parent terms: is a Abnormal corneal epithelium morphology
Child terms with annotated genes: Recurrent corneal erosions (16); Map-dot-fingerprint corneal dystrophy (1); Juvenile epithelial corneal dystrophy (1)
